MP_HEPATOSPLENOMEGALY
Mus musculus, MSigDB 2026.2.Mm, Mammalian Phenotype Ontology

simultaneous enlargement of the liver and spleen

Exact source: MP:0031058

Members (5):
Hgsnat, Irf8, Lipa, Smpd1, Trp53
